Disease: osteogenesis imperfecta type 13
Species: Homo sapiens
Database: GenCC gene-disease validity submissions
Identifier: MONDO:0013924

Genes (1):
- BMP1 (bone morphogenetic protein 1): moderate (autosomal recessive, Ambry Genetics); strong (autosomal recessive, Labcorp Genetics (formerly Invitae)) PMID:8951074 PMID:24419319; strong (autosomal recessive, PanelApp Australia) PMID:22052668 PMID:22482805
